Organism: Saccharomyces cerevisiae S288C
Source: Gene Ontology annotations
Aspect: biological process
Evidence codes: IDA direct assay

Genes annotated directly (1):
- TEM1 (Ras family GTPase TEM1): involved in, IDA PMID:32074005

Further genes annotated to more specific terms (46):
- ACK1 (Ack1p)
- ASA1 (Asa1p)
- BIR1 (survivin)
- CDC28 (cyclin-dependent serine/threonine-protein kinase CDC28)
- CDC37 (Hsp90 co-chaperone CDC37)
- CDC5 (polo kinase CDC5)
- CYR1 (adenylate cyclase)
- EGO2 (Ego2p)
- ETT1 (Ett1p)
- GPB1 (Gpb1p)
- GTR1 (Rag GTPase GTR1)
- GTR2 (Gtr2p)
- HOS2 (histone deacetylase HOS2)
- IPL1 (aurora kinase)
- KIN1 (serine/threonine protein kinase KIN1)
- KIN2 (serine/threonine protein kinase KIN2)
- LST4 (Lst4p)
- LST7 (Lst7p)
- MAD1 (coiled-coil domain-containing protein MAD1)
- MEH1 (Meh1p)
- MID2 (Mid2p)
- MNL1 (alpha-1,2-mannosidase MNL1)
- MTC5 (Mtc5p)
- NBL1 (borealin)
- PDI1 (protein disulfide isomerase PDI1)
- PIB2 (Pib2p)
- PMA1 (H(+)-exporting P2-type ATPase PMA1)
- RHB1 (putative GTPase RHB1)
- RHO5 (Rho family GTPase RHO5)
- RSR1 (Ras family GTPase RSR1)
- RTC1 (Rtc1p)
- SEA4 (Sea4p)
- SEC13 (GTPase-activating protein SEC13)
- SEH1 (Seh1p)
- SIF2 (Sif2p)
- SLI15 (Sli15p)
- SLM4 (Slm4p)
- SNT1 (Snt1p)
- SRV2 (adenylate cyclase-binding protein)
- SYT1 (Arf family guanine nucleotide exchange factor SYT1)
- TEL2 (Tel2p)
- TIF4631 (translation initiation factor eIF4G)
- TOR2 (phosphatidylinositol kinase-related protein kinase TOR2)
- TTI1 (Tti1p)
- TTI2 (Tti2p)
- VAM6 (Vam6p)

GO term: positive regulation of signaling
Any process that activates, maintains or increases the frequency, rate or extent of a signaling process.
Identifier: GO:0023056
Synonyms: positive regulation of signalling process
Parent terms: is a regulation of signaling; is a positive regulation of biological process
Regulates: positively regulates signaling
Child terms with annotated genes: positive regulation of signal transduction (46)
